Organism: Caenorhabditis elegans
Source: Alliance of Genome Resources disease annotations
Evidence codes: IEA electronic annotation

Associated genes (7):
- ver-1 (Protein ver-1): marker via orthology, IEA based on FLT1 (Hsa)
- F59F5.3 (Protein kinase domain-containing protein): marker via orthology, IEA based on KIT (Hsa)
- ver-3 (Tyrosine-protein kinase receptor ver-3): marker via orthology, IEA based on FLT1 (Hsa)
- dpy-22 (Mediator of RNA polymerase II transcription subunit 12): implicated via orthology, IEA based on MED12 (Hsa)
- trt-1 (Telomerase reverse transcriptase): marker via orthology, IEA based on TERT (Hsa)
- ver-4 (Tyrosine-protein kinase receptor ver-4): marker via orthology, IEA based on FLT1 (Hsa)
- xrn-2 (5'-3' exoribonuclease 2 homolog): marker via orthology, IEA based on XRN2 (Hsa)

Disease: leiomyosarcoma
A smooth muscle cancer that can arise almost anywhere in the body, but is most common in the uterus, abdomen, or pelvis.
Identifier: DOID:1967
Synonyms: leiomyosarcomas
Parent terms: is a sarcoma; is a smooth muscle cancer
